Organism: Mus musculus
Source: Gene Ontology annotations
Aspect: biological process
Evidence codes: IDA direct assay; ISO sequence orthology

Genes annotated directly (6):
- Map2k2 (mitogen-activated protein kinase kinase 2): involved in, ISO
- Prkg2 (protein kinase, cGMP-dependent, type II): involved in, ISO
- Pikfyve (phosphoinositide kinase, FYVE type zinc finger containing): involved in, IDA PMID:11123925
- Ripk1 (receptor (TNFRSF)-interacting serine-threonine kinase 1): involved in, ISO
- Atm (ataxia telangiectasia mutated): acts upstream of or within, ISO PMID:24550317
- Prkca (protein kinase C, alpha): acts upstream of or within, IDA (occurs in cerebellum) PMID:16814779

GO term: peptidyl-serine autophosphorylation
The phosphorylation by a protein of one or more of its own serine amino acid residues, or a serine residue on an identical protein.
Identifier: GO:0036289
Synonyms: serine autophosphorylation
Parent terms: is a peptidyl-serine phosphorylation; is a protein autophosphorylation
